Compound: PD092557
Species: Homo sapiens
Database: Probes & Drugs

Targets (5):
- CHRNA3 (cholinergic receptor nicotinic alpha 3 subunit): cellular pActivity 5.1
- CHRNA4 (cholinergic receptor nicotinic alpha 4 subunit): biochemical pActivity 10.67; cellular pActivity 5.5
- CHRNA7 (cholinergic receptor nicotinic alpha 7 subunit): cellular pActivity 4.5
- CHRNB2 (cholinergic receptor nicotinic beta 2 subunit): biochemical pActivity 10.67; cellular pActivity 5.5
- CHRNB4 (cholinergic receptor nicotinic beta 4 subunit): cellular pActivity 5.1
